# DESIPRAMINE

Organism: Homo sapiens
Source: Probes & Drugs

Targets (66):
- ADRA1A (adrenoceptor alpha 1A): biochemical pActivity 7.32; cellular pActivity 6.24
- ADRA1B (adrenoceptor alpha 1B): antagonist
- ADRA1D (adrenoceptor alpha 1D): antagonist
- ADRA2A (adrenoceptor alpha 2A): biochemical pActivity 5.56
- ADRA2B (adrenoceptor alpha 2B): biochemical pActivity 5.66
- ADRA2C (adrenoceptor alpha 2C): biochemical pActivity 5.29
- ADRB1 (adrenoceptor beta 1): other
- ADRB2 (adrenoceptor beta 2): antagonist
- AMPC: biochemical pActivity 4.85
- CACNA1B (calcium voltage-gated channel subunit alpha1 B): cellular pActivity 4.96
- CACNA1C (calcium voltage-gated channel subunit alpha1 C): cellular pActivity 5.35
- CHRM1 (cholinergic receptor muscarinic 1): antagonist; biochemical pActivity 5.44
- CHRM2 (cholinergic receptor muscarinic 2): antagonist; biochemical pActivity 6.72; cellular pActivity 5.33
- CHRM3 (cholinergic receptor muscarinic 3): antagonist; biochemical pActivity 5.54
- CHRM4 (cholinergic receptor muscarinic 4): antagonist; biochemical pActivity 6.8
- CHRM5 (cholinergic receptor muscarinic 5): antagonist; biochemical pActivity 6.84
- CYP1A2 (cytochrome P450 family 1 subfamily A member 2): biochemical pActivity 4.9
- CYP2D6 (cytochrome P450 family 2 subfamily D member 6 (gene/pseudogene)): biochemical pActivity 5.0
- CYP3A4 (cytochrome P450 family 3 subfamily A member 4): biochemical pActivity 4.7
- DRD1 (dopamine receptor D1): biochemical pActivity 5.26
- DRD2 (dopamine receptor D2): binding agent; biochemical pActivity 5.08
- DRD3 (dopamine receptor D3): biochemical pActivity 5.77
- GHSR (growth hormone secretagogue receptor): biochemical pActivity 4.6
- HRH1 (histamine receptor H1): antagonist; biochemical pActivity 6.85
- HRH2 (histamine receptor H2): biochemical pActivity 5.42
- HTR1A (5-hydroxytryptamine receptor 1A): binding agent; biochemical pActivity 5.19
- HTR1B (5-hydroxytryptamine receptor 1B): biochemical pActivity 6.46
- HTR1D (5-hydroxytryptamine receptor 1D): biochemical pActivity 6.46
- HTR1F (5-hydroxytryptamine receptor 1F): biochemical pActivity 6.46
- HTR2A (5-hydroxytryptamine receptor 2A): antagonist; biochemical pActivity 6.94; cellular pActivity 5.76
- HTR2B (5-hydroxytryptamine receptor 2B): biochemical pActivity 6.46
- HTR2C (5-hydroxytryptamine receptor 2C): binding agent; biochemical pActivity 5.5
- HTR3A (5-hydroxytryptamine receptor 3A): biochemical pActivity 5.36
- HTR3B (5-hydroxytryptamine receptor 3B): biochemical pActivity 6.46
- HTR4 (5-hydroxytryptamine receptor 4): biochemical pActivity 6.46
- HTR5A (5-hydroxytryptamine receptor 5A): biochemical pActivity 6.46
- HTR5BP (5-hydroxytryptamine receptor 5B, pseudogene): biochemical pActivity 6.46
- HTR6 (5-hydroxytryptamine receptor 6): biochemical pActivity 6.46
- HTR7 (5-hydroxytryptamine receptor 7): biochemical pActivity 6.0
- HTT (huntingtin): biochemical pActivity 4.45
- KCNH2 (potassium voltage-gated channel subfamily H member 2): biochemical pActivity 5.86; cellular pActivity 5.23
- KCNJ5 (potassium inwardly rectifying channel subfamily J member 5): antagonist; biochemical pActivity 4.3
- KCNJ6 (potassium inwardly rectifying channel subfamily J member 6): antagonist; biochemical pActivity 4.4
- KMT2A (lysine methyltransferase 2A): biochemical pActivity 4.85
- MEN1 (menin 1): biochemical pActivity 4.85
- MTOR (mechanistic target of rapamycin kinase): cellular pActivity 4.7
- NFKB1 (nuclear factor kappa B subunit 1): biochemical pActivity 5.0
- NPSR1 (neuropeptide S receptor 1): biochemical pActivity 4.9
- OPRK1 (opioid receptor kappa 1): biochemical pActivity 4.52
- PMP22 (peripheral myelin protein 22): biochemical pActivity 4.62
- SCN1A (sodium voltage-gated channel alpha subunit 1): biochemical pActivity 5.62
- SCN2A (sodium voltage-gated channel alpha subunit 2): biochemical pActivity 5.62
- SCN3A (sodium voltage-gated channel alpha subunit 3): biochemical pActivity 5.62
- SCN5A (sodium voltage-gated channel alpha subunit 5): biochemical pActivity 5.82; cellular pActivity 5.76
- SIGMAR1 (sigma receptor chaperone 1): biochemical pActivity 5.4
- SLC18A2 (solute carrier family 18 member A2): biochemical pActivity 5.12
- SLC22A1 (solute carrier family 22 member 1): cellular pActivity 5.04
- SLC22A2 (solute carrier family 22 member 2): cellular pActivity 4.8
- SLC22A3 (solute carrier family 22 member 3): cellular pActivity 4.85
- SLC22A4 (solute carrier family 22 member 4): cellular pActivity 4.1
- SLC29A4 (solute carrier family 29 member 4): inhibitor; biochemical pActivity 4.49
- SLC6A2 (solute carrier family 6 member 2): biochemical pActivity 7.64
- SLC6A3 (solute carrier family 6 member 3): biochemical pActivity 5.2; cellular pActivity 4.75
- SLC6A4 (solute carrier family 6 member 4): inhibitor; biochemical pActivity 6.79; cellular pActivity 7.19
- SMPD1 (sphingomyelin phosphodiesterase 1): inhibitor
- THPO (thrombopoietin): biochemical pActivity 4.9
